Gene list: Recurrent otitis media
Species: Homo sapiens
Database: Enrichr library DisGeNET
Set type: genes associated with a disease
Resource: https://www.disgenet.org

Genes (76):
ACP5, ADA, BCOR, BLNK, CCDC40, CD19, CD3D, CD3E, CD3G, CD79A, CD79B, CFAP298, CFI, COL2A1, CR2, DEFB103A, DEFB103B, DEFB104A, DEFB104B, DEFB107A, DEFB107B, DEFB4A, DEFB4B, DHCR7, DNAAF1,
DNAAF11, DNAAF5, DNAI2, DRC1, DRC2, DRC4, ELN, EYA4, FCGR3A, FGFR3, FLNA, GNPTAB, HYAL1, HYDIN, ICOS, IDS, IGHM, IL6, JAGN1, KDM6A, KMT2D, LOC107984148, LRBA, MAP3K7, MBL2,
MGP, MLXIPL, NAA10, NFKB2, ODAD1, ODAD2, ODAD3, PCYT1A, PLG, RNU4ATAC, RPL11, SDCCAG8, SETD2, SLC11A1, SPAG1, SPAG11A, SPAG11B, SRCAP, TNF, TNFRSF13B, TNFRSF13C, TP63, TPP2, UNC119, USB1,
ZMYND10
